Organism: Homo sapiens
Source: Enrichr library Rummagene signatures
Set type: gene sets mined from supplementary tables of open-access papers
Resource: https://rummagene.com/

Labelled down (14):
- BUD23 (BUD23 rRNA methyltransferase and ribosome maturation factor)
- ZNF219 (zinc finger protein 219)
- PPRC1 (PPARG related coactivator 1)
- TRADD (TNFRSF1A associated via death domain)
- ZNF598 (zinc finger protein 598, E3 ubiquitin ligase)
- NR5A2 (nuclear receptor subfamily 5 group A member 2)
- PBX1 (PBX homeobox 1)
- RBM15B (RNA binding motif protein 15B)
- SMARCC1 (SWI/SNF related BAF chromatin remodeling complex subunit C1)
- NR1H2 (nuclear receptor subfamily 1 group H member 2)
- POLR2H (RNA polymerase II, I and III subunit H)
- TCIRG1 (T cell immune regulator 1, ATPase H+ transporting V0 subunit a3)
- ZP1 (zona pellucida glycoprotein 1)
- WWC1 (WW and C2 domain containing 1)

Set: PMC6547541-13059 2019 1713 MOESM2 ESM.xlsx-Betw DN-Unnamed 89
Study: PMC6547541
